Organism: Canis lupus familiaris
Source: Gene Ontology annotations
Aspect: cellular component
Evidence codes: IEA electronic annotation

Genes annotated directly (1):
- DNAH11 (dynein axonemal heavy chain 11): located in, IEA

GO term: proximal portion of axoneme
The portion of the axoneme that is close to the base of the cilium.
Identifier: GO:0120134
Synonyms: proximal part of axoneme
Parent terms: is a cellular anatomical structure; part of axoneme
